GO0097193 intrinsic apoptotic signaling pathway
Mus musculus, miEAA, miRWalk GO mature

microRNAs (15):
mmu-let-7c-5p, mmu-miR-124-3p, mmu-miR-136-5p, mmu-miR-155-5p, mmu-miR-15a-5p, mmu-miR-221-3p, mmu-miR-24-3p, mmu-miR-26a-5p, mmu-miR-30e-5p, mmu-miR-324-3p, mmu-miR-362-5p, mmu-miR-449a-5p, mmu-miR-451a, mmu-miR-541-5p, mmu-miR-709
